CREB5
Homo sapiens, Enrichr library BioPlex 2017

Set type: proteins that physically interact with the named protein or belong to its complex
Resource: http://bioplex.hms.harvard.edu/

Genes (12):
- MLLT6 (MLLT6, PHD finger containing)
- JUND (JunD proto-oncogene, AP-1 transcription factor subunit)
- ATF2 (activating transcription factor 2)
- FOS (Fos proto-oncogene, AP-1 transcription factor subunit)
- ARIH1 (ariadne RBR E3 ubiquitin protein ligase 1)
- BACH1 (BTB domain and CNC homolog 1)
- BATF3 (basic leucine zipper ATF-like transcription factor 3)
- PPP2R2D (protein phosphatase 2 regulatory subunit Bdelta)
- FOSL2 (FOS like 2, AP-1 transcription factor subunit)
- JUNB (JunB proto-oncogene, AP-1 transcription factor subunit)
- ATF7 (activating transcription factor 7)
- JUN (Jun proto-oncogene, AP-1 transcription factor subunit)
